PMC5406541-CAS-108-612-s002.xlsx-Table S2-Table S2 Down-regualted Genes By The Knockdown Of FRMD5
Homo sapiens, Enrichr library Rummagene signatures

Study: PMC5406541
Set type: gene sets mined from supplementary tables of open-access papers
Resource: https://rummagene.com/

Labelled down (34):
- AMIGO1 (adhesion molecule with Ig like domain 1)
- ARHGEF10 (Rho guanine nucleotide exchange factor 10)
- ARHGEF25 (Rho guanine nucleotide exchange factor 25)
- BEX4 (brain expressed X-linked 4)
- BRIP1 (BRCA1 interacting DNA helicase 1)
- CDC45 (cell division cycle 45)
- CDT1 (chromatin licensing and DNA replication factor 1)
- CHAF1A (chromatin assembly factor 1 subunit A)
- CLSPN (claspin)
- CRY1 (cryptochrome circadian regulator 1)
- DTL (denticleless E3 ubiquitin protein ligase adapter)
- EXO1 (exonuclease 1)
- FRMD5 (FERM domain containing 5)
- FZD3 (frizzled class receptor 3)
- GPSM1 (G protein signaling modulator 1)
- LMTK1 (lemur tail kinase 1)
- LRRC14B (leucine rich repeat containing 14B)
- MCM10 (minichromosome maintenance 10 replication initiation factor)
- MYB (MYB proto-oncogene, transcription factor)
- PABIR2 (PABIR family member 2)
- PIGC (phosphatidylinositol glycan anchor biosynthesis class C)
- POLA2 (DNA polymerase alpha 2, accessory subunit)
- PPP1R3E (protein phosphatase 1 regulatory subunit 3E)
- RPRML (reprimo like)
- SLC2A13 (solute carrier family 2 member 13)
- SMC1A (structural maintenance of chromosomes 1A)
- SOX12 (SRY-box transcription factor 12)
- TERF1 (telomeric repeat binding factor 1)
- XRCC2 (X-ray repair cross complementing 2)
- ZNF486 (zinc finger protein 486)
- ZNF506 (zinc finger protein 506)
- ZNF679 (zinc finger protein 679)
- ZNF722 (zinc finger protein 722)
- ZNF735 (zinc finger protein 735)
